microRNA set: negative regulation of cortisol biosynthetic process (GO:2000065)
Species: Homo sapiens
Database: miEAA, GO Annotations indirect mature

microRNAs (165):
hsa-miR-105-5p, hsa-miR-106a-5p, hsa-miR-106b-3p, hsa-miR-106b-5p, hsa-miR-124-3p, hsa-miR-125a-5p, hsa-miR-125b-5p, hsa-miR-1266-3p, hsa-miR-1270, hsa-miR-1277-5p, hsa-miR-138-2-3p, hsa-miR-142-5p, hsa-miR-17-5p, hsa-miR-183-5p, hsa-miR-190a-3p, hsa-miR-20a-5p, hsa-miR-20b-5p, hsa-miR-21-5p, hsa-miR-214-3p, hsa-miR-2276-5p, hsa-miR-2355-5p, hsa-miR-2682-3p, hsa-miR-26b-5p, hsa-miR-29a-3p, hsa-miR-29b-3p,
hsa-miR-29c-3p, hsa-miR-302a-3p, hsa-miR-302a-5p, hsa-miR-302b-3p, hsa-miR-302c-3p, hsa-miR-302d-3p, hsa-miR-302e, hsa-miR-3120-3p, hsa-miR-3153, hsa-miR-329-3p, hsa-miR-335-5p, hsa-miR-342-5p, hsa-miR-345-3p, hsa-miR-3609, hsa-miR-3617-5p, hsa-miR-3619-5p, hsa-miR-362-3p, hsa-miR-3667-3p, hsa-miR-3679-3p, hsa-miR-372-3p, hsa-miR-373-3p, hsa-miR-378a-3p, hsa-miR-378b, hsa-miR-378c, hsa-miR-378d,
hsa-miR-378e, hsa-miR-378f, hsa-miR-378h, hsa-miR-378i, hsa-miR-3924, hsa-miR-3943, hsa-miR-410-3p, hsa-miR-421, hsa-miR-422a, hsa-miR-4251, hsa-miR-4263, hsa-miR-4287, hsa-miR-4319, hsa-miR-4323, hsa-miR-4324, hsa-miR-4422, hsa-miR-4434, hsa-miR-4463, hsa-miR-450a-1-3p, hsa-miR-4516, hsa-miR-452-5p, hsa-miR-4531, hsa-miR-4638-3p, hsa-miR-4651, hsa-miR-4660,
hsa-miR-4664-5p, hsa-miR-4668-5p, hsa-miR-4676-3p, hsa-miR-4683, hsa-miR-4684-5p, hsa-miR-4685-3p, hsa-miR-4690-5p, hsa-miR-4693-5p, hsa-miR-4719, hsa-miR-4732-3p, hsa-miR-4742-5p, hsa-miR-4749-3p, hsa-miR-4752, hsa-miR-4775, hsa-miR-4796-3p, hsa-miR-4799-5p, hsa-miR-4802-3p, hsa-miR-494-3p, hsa-miR-5003-5p, hsa-miR-5011-5p, hsa-miR-505-3p, hsa-miR-5088-3p, hsa-miR-515-5p, hsa-miR-519d-3p, hsa-miR-519e-5p,
hsa-miR-520a-3p, hsa-miR-520b-3p, hsa-miR-520c-3p, hsa-miR-520d-3p, hsa-miR-520e-3p, hsa-miR-520f-5p, hsa-miR-526b-3p, hsa-miR-539-5p, hsa-miR-548aa, hsa-miR-548ah-5p, hsa-miR-548ap-3p, hsa-miR-548c-3p, hsa-miR-548l, hsa-miR-548n, hsa-miR-548t-3p, hsa-miR-5590-3p, hsa-miR-562, hsa-miR-5703, hsa-miR-576-5p, hsa-miR-582-3p, hsa-miR-590-3p, hsa-miR-608, hsa-miR-6083, hsa-miR-620, hsa-miR-641,
hsa-miR-642a-5p, hsa-miR-646, hsa-miR-6505-5p, hsa-miR-6515-3p, hsa-miR-670-5p, hsa-miR-6733-5p, hsa-miR-6734-3p, hsa-miR-6737-5p, hsa-miR-6739-5p, hsa-miR-6740-5p, hsa-miR-6747-5p, hsa-miR-6756-5p, hsa-miR-676-5p, hsa-miR-6766-5p, hsa-miR-6769a-3p, hsa-miR-6781-3p, hsa-miR-6793-3p, hsa-miR-6812-5p, hsa-miR-6819-3p, hsa-miR-6819-5p, hsa-miR-6833-5p, hsa-miR-6835-3p, hsa-miR-6877-3p, hsa-miR-6887-3p, hsa-miR-6892-3p,
hsa-miR-7152-5p, hsa-miR-7155-5p, hsa-miR-7159-5p, hsa-miR-761, hsa-miR-7844-5p, hsa-miR-7847-3p, hsa-miR-7853-5p, hsa-miR-8485, hsa-miR-877-3p, hsa-miR-892c-3p, hsa-miR-9-3p, hsa-miR-9-5p, hsa-miR-92b-3p, hsa-miR-93-5p, hsa-miR-942-5p
